Organism: Mus musculus
Source: Gene Ontology annotations
Aspect: molecular function
Evidence codes: IBA biological aspect of ancestor; IEA electronic annotation; ISO sequence orthology

Genes annotated directly (6):
- Msh2 (mutS homolog 2): contributes to, IEA; ISO
- Msh6 (mutS homolog 6): contributes to, IEA; ISO
- Recql4 (RecQ protein-like 4): enables, ISO
- Mutyh (mutY DNA glycosylase): enables, IBA
- Rps3 (ribosomal protein S3): enables, IEA; ISO
- Ogg1 (8-oxoguanine DNA-glycosylase 1): enables, IEA; ISO

Further genes annotated to more specific terms (4):
- Blm (Bloom syndrome, RecQ like helicase)
- Pot1a (protection of telomeres 1A)
- Pot1b (protection of telomeres 1B)
- Wrn (Werner syndrome RecQ like helicase)

GO term: oxidized purine DNA binding
Binding to a DNA region containing an oxidized purine residue.
Identifier: GO:0032357
Synonyms: oxidised purine DNA binding; oxidized purine base DNA binding; oxidized purine nucleobase DNA binding
Parent terms: is a oxidized DNA binding
Child terms with annotated genes: 8-hydroxy-2'-deoxyguanosine DNA binding (4)
